Organism: Drosophila melanogaster
Source: Alliance of Genome Resources disease annotations
Evidence codes: IEA electronic annotation

Associated genes (1):
- CG9485 (uncharacterized protein): implicated via orthology, IEA based on AGL (Hsa); IEA based on AGL (Hsa), Agl (Mmu)

Disease: glycogen storage disease III
A glycogen storage disease that is characterized by an accumulation of abnormal glycogen with short outer chains and that has material basis in homozygous or compound heterozygous mutation in the AGL gene, which encodes the glycogen debrancher enzyme, on chromosome 1p21.
Identifier: DOID:2748
Synonyms: amylo-1,6-glucosidase deficiencies; Amylo 1,6 Glucosidase Deficiency; Cori's Disease; Cori Disease; Coris Disease; Debrancher deficiencies
Parent terms: is a autosomal recessive disease; is a glycogen storage disease
